Organism: Homo sapiens
Source: Probes & Drugs

Targets (14):
- ALOX5 (arachidonate 5-lipoxygenase): cellular pActivity 7.64
- FTL (ferritin light chain): biochemical pActivity 4.3
- GAA (alpha glucosidase): biochemical pActivity 5.1
- KDM4E (lysine demethylase 4E): biochemical pActivity 4.6
- MAPK1 (mitogen-activated protein kinase 1): biochemical pActivity 4.65
- MAPT (microtubule associated protein tau): biochemical pActivity 5.45
- MEX-5: biochemical pActivity 4.37
- MYOC (myocilin): biochemical pActivity 7.0
- NPSR1 (neuropeptide S receptor 1): biochemical pActivity 4.6
- PHKA2 (phosphorylase kinase regulatory subunit alpha 2): biochemical pActivity 4.95
- PTGS1 (prostaglandin-endoperoxide synthase 1): biochemical pActivity 4.36; cellular pActivity 7.64
- PTGS2 (prostaglandin-endoperoxide synthase 2): biochemical pActivity 4.36; cellular pActivity 7.64
- RORC (RAR related orphan receptor C): biochemical pActivity 4.6
- TGR: biochemical pActivity 4.45

Compound: NSC37433
